Familial prostate cancer
Homo sapiens, Enrichr library Rare Diseases GeneRIF ARCHS4 Predictions

Set type: genes associated with a disease
Resource: https://www.ncbi.nlm.nih.gov/gene/about-generif

Genes (200):
ABCC1, ABCD1, ABHD2, ACP3, ACTN1, ACTN4, ADAM15, AGPAT3, AKT1, AKT1S1, ANAPC2, ANKRD52, ANXA11, APH1A, ARHGEF11, BCL3, BCL9L, BLTP2, C1orf116, CALR, CANT1, CAPN1, CAPN2, CAPNS1, CD151,
CDC42BPB, CDC42BPG, CENPB, CEP170B, CERS2, CHMP4B, CHPF2, CLPTM1, CLUH, CNOT12, COPG1, CORO1B, CTDSP1, CTNNA1, CTNND1, CYFIP1, DLST, DNM2, EHD4, EIF4G1, ELF4, ELMO3, EPN3, EPS8L2, ERF,
ERGIC1, ESRP2, ESRRA, FAM120A, FBRS, FGFRL1, FLII, FLNA, FLNB, FOSL2, FURIN, GAA, GAK, GANAB, GCN1, GIPC1, GNB2, GPR107, GRINA, GRN, GSR, HDLBP, HELZ2, HMGXB3, IGF2R,
IL13RA1, INF2, INPPL1, INTS1, IRAK1, ISY1-RAB43, ITPKC, ITPR3, JUP, KDM2A, KDM5C, KHNYN, LAD1, LAMP1, LASP1, LMNA, LRP10, LRP5, LRRC59, MAFK, MAPKAPK2, MARK2, MGAT1, MGAT4B, MINK1,
MLEC, MOGS, MVP, MYH9, MYO1C, MYO1E, MYO9B, MYOF, NACC1, NCOR2, NDST1, NECTIN2, NFE2L1, NHSL3, NIBAN2, NOP9, NUCB1, NUMA1, OGFR, P4HB, PACSIN2, PCNX3, PDIA4, PGAP6, PHRF1,
PIEZO1, PKM, PKP3, PLCB3, PLXNB2, PNPLA6, PPARD, PRRC2A, PTPA, PVR, PXN, RAB1B, RAB35, RAB5C, RAD23B, RPS6KA4, RRBP1, RXRA, SACK1H, SBNO2, SCAF1, SCYL1, SDC1, SDF4, SEC16A,
SEC24C, SEC61A1, SEPTIN9, SERINC2, SHC1, SLC38A10, SLC39A7, SLC45A3, SLC4A2, SLC9A1, SMARCD2, SMG5, SNX33, SPINT1, SPSB1, SQSTM1, SRC, SRXN1, ST14, SUPT6H, SURF4, SZRD1, TAOK2, TBC1D9B, TFE3,
TGOLN2, TICAM1, TLN1, TM9SF3, TMBIM1, TMEM127, TMEM63B, TMPRSS2, TNIP1, TPD52L2, TRAF7, TRAPPC10, TRIM25, TRIP12, U2AF2, UBE2Z, UBE3C, UPF1, VAV2, VPS37C, WDR1, ZC3H12A, ZC3H7B, ZDHHC5, ZSWIM8
